# microtubule nucleator activity

Organism: Rattus norvegicus
Source: Gene Ontology annotations
Aspect: molecular function
Evidence codes: IBA biological aspect of ancestor

The action of a molecule that provides a shape mimicking the end of a microtubule to seed the formation of a new microtubule via self-assembly.

Genes annotated directly (2):
- Tubg1 (tubulin, gamma 1): enables, IBA
- Tubg2 (tubulin, gamma 2): enables, IBA

Identifier: GO:0140490
Synonyms: microtubule nucleation template activity
Parent terms: is a molecular template activity
